Organism: Schizosaccharomyces pombe
Source: PomBase single-locus phenotype annotations

Genes whose perturbation gives this phenotype (5):
- ank1 (ankyrin repeat-containing protein): ank1+ (wild_type, Overexpression, microscopy) PMID:37531259
- cyr1 (adenylate cyclase): cyr1delta (deletion, microscopy) PMID:36112198
- gad8 (serine/threonine protein kinase (AGC family) Gad8): gad8delta (deletion, microscopy) PMID:26152587
- mid1 (anillin-related medial ring protein Mid1): mid1-helix*-NLS*-Cter (amino_acid_deletion_and_mutation, Overexpression, microscopy) PMID:15572668
- tor1 (TORC2 serine/threonine protein kinase Tor1): tor1delta (deletion, microscopy) PMID:26152587

Phenotype: increased protein localization to cytoplasm
A cell phenotype observed in the vegetative growth phase of the life cycle in which the localization of a protein to the cytoplasm is increased.
Identifier: FYPO:0006552
Synonyms: increased protein localisation to cytoplasm; increased protein localization to cytoplasm during vegetative growth
Parent terms: is a abnormal protein localization to cytoplasm
